Organism: Homo sapiens
Source: Harmonizome dataset GO Biological Process Annotations
Set type: biological process
Association: gene-biological process associations from curated gene annotations
Measurement: association by literature curation

Genes (7):
EDN2, ADRA1B, CAV1, ADRA1A, NOS3, GRK2, ADRB1

Gene set: regulation of the force of heart contraction by chemical signal
The regulation of the force of heart muscle contraction mediated by chemical signaling, hormonal, autocrine or paracrine. (Gene Ontology, GO_0003057)
Link: http://amigo.geneontology.org/amigo/term/GO:0003057
